PLC beta mediated events
Homo sapiens, Harmonizome dataset Reactome Pathways 2014

Link: http://www.reactome.org/PathwayBrowser/#/R-HSA-112043
Set type: pathway

Genes (43):
ADCY1, ADCY2, ADCY3, ADCY4, ADCY5, ADCY6, ADCY7, ADCY8, ADCY9, CALM1, CAMK4, CREB1, GNAI1, GNAI2, GNAI3, GNAO1, GNAT1, GNAT2, GNAT3, GNAZ, GRK2, ITPR1, ITPR2, ITPR3, MAPK1,
PDE1A, PDE1B, PDE1C, PLA2G4A, PLCB1, PLCB2, PLCB3, PLCB4, PRKACA, PRKACB, PRKACG, PRKAR1A, PRKAR1B, PRKAR2A, PRKAR2B, PRKCA, PRKCD, PRKCG
